# diseasesreview

Organism: Homo sapiens
Source: Harmonizome dataset GeneRIF Biological Term Annotations
Set type: biological term
Association: gene-biological term associations from literature-supported statements describing functions of genes
Measurement: association by literature curation

Genes (14):
- TLR2 (toll like receptor 2)
- NAT2 (N-acetyltransferase 2)
- BMP7 (bone morphogenetic protein 7)
- LOC643387
- IL9 (interleukin 9)
- CYBA (cytochrome b-245 alpha chain)
- PPARG (peroxisome proliferator activated receptor gamma)
- LEP (leptin)
- HSPD1 (heat shock protein family D (Hsp60) member 1)
- IL15 (interleukin 15)
- FOXM1 (forkhead box M1)
- NOX4 (NADPH oxidase 4)
- TNIP1 (TNFAIP3 interacting protein 1)
- ADIPOQ (adiponectin, C1Q and collagen domain containing)
